histone H3K9me2 methyltransferase activity
Xenopus laevis, Gene Ontology annotations

Catalysis of the reaction: N6,N6-dimethyl-L-lysyl9-[histone H3] + S-adenosyl-L-methionine = H+ + N6,N6,N6-trimethyl-L-lysyl9-[histone H3] + S-adenosyl-L-homocysteine. This reaction is the addition of a single methyl group to the dimethylated lysine residue at position 9 of histone H3, producing histone H3K9me3.

Identifier: GO:0140947
Synonyms: histone dimethyl-lysine(H3K9) N-methyltransferase activity (H3-K9 specific); histone H3K9me2 methylase activity
Parent terms: is a histone H3K9 methyltransferase activity
Aspect: molecular function
Evidence codes: IEA electronic annotation

Genes annotated directly: enables, IEA (4):
setdb1.L, setdb1.S, setdb2.S, suv39h1.L
